Organism: Sus scrofa
Source: Gene Ontology annotations
Aspect: cellular component
Evidence codes: IEA electronic annotation

Genes annotated directly (1):
- SMG5: part of, IEA

GO term: nonsense-mediated decay complex
A highly conserved protein complex that recognises and elicits the rapid degradation of mRNAs in which an amino-acid codon has changed to a nonsense codon; occurs when the 3' end is not protected by a 3'-poly(A) tail; degradation proceeds in the 3' to 5' direction.
Identifier: GO:0170010
Synonyms: Upf complex
Parent terms: is a catalytic complex
